microRNA set: PHACTR2
Species: Homo sapiens
Database: miEAA, NPInter mature

microRNAs (19):
hsa-miR-130a-3p, hsa-miR-130b-3p, hsa-miR-148a-3p, hsa-miR-148b-3p, hsa-miR-152-3p, hsa-miR-181a-3p, hsa-miR-181b-5p, hsa-miR-181c-3p, hsa-miR-181d-5p, hsa-miR-185-3p, hsa-miR-197-3p, hsa-miR-301a-3p, hsa-miR-301b-3p, hsa-miR-3666, hsa-miR-378a-5p, hsa-miR-4262, hsa-miR-4295, hsa-miR-4299, hsa-miR-454-3p
